Compound: RECOMBINANT INTERLEUKIN-1
Species: Homo sapiens
Database: DGIdb

Targets (18):
- BAX (BCL2 associated X, apoptosis regulator): NCI
- BIRC5 (baculoviral IAP repeat containing 5): NCI
- CCL8 (C-C motif chemokine ligand 8): NCI
- CSF2 (colony stimulating factor 2): NCI
- CXCL8 (C-X-C motif chemokine ligand 8): NCI
- CYP1A2 (cytochrome P450 family 1 subfamily A member 2): NCI
- DDIT3 (DNA damage inducible transcript 3): NCI
- HGF (hepatocyte growth factor): NCI
- IL1R1 (interleukin 1 receptor type 1): NCI, TdgClinicalTrial
- IL1R2 (interleukin 1 receptor type 2): TdgClinicalTrial
- IRAK4 (interleukin 1 receptor associated kinase 4): NCI
- ITGAX (integrin subunit alpha X): NCI
- LIF (LIF interleukin 6 family cytokine): NCI
- MAZ (MYC associated zinc finger protein): NCI
- MYC (MYC proto-oncogene, bHLH transcription factor): NCI
- NR4A1 (nuclear receptor subfamily 4 group A member 1): NCI
- PTGER1 (prostaglandin E receptor 1): NCI
- TGM2 (transglutaminase 2): NCI
